Organism: Nakaseomyces glabratus CBS 138
Source: Gene Ontology annotations
Aspect: biological process
Evidence codes: IEA electronic annotation

Genes annotated directly (1):
- CAGL0I05720g: acts upstream of or within, IEA

GO term: protein import into mitochondrial matrix
The import of proteins with mitochondrial targeting sequence from the cytosol across the mitochondrial outer and inner membranes into the matrix via TOM-TIM23-PAM.
Identifier: GO:0030150
Synonyms: mitochondrial matrix protein import; protein transport into mitochondrial matrix; TOM-TIM23-PAM presequence matrix import pathway
Parent terms: is a protein transmembrane import into intracellular organelle; is a protein localization to mitochondrion; is a import into the mitochondrion; is a mitochondrial protein import pathway
